# PMC10147314__F4

Organism: Homo sapiens
Source: Harmonizome dataset PFOCR Pathway Figure Associations 2024
Set type: pathway
Association: protein-pathway associations extracted from figures in published literature
Measurement: association by literature curation

Several signaling pathways are closely related to NEDD8 (Pathway Figure Optical Character Recognition, )

Genes (7):
UBE2M, CUL7, LATS1, VHL, LATS2, CUL2, EGFR

Study: PMC10147314
Link: https://pfocr.wikipathways.org/figures/PMC10147314__F4.html
